Curated Gene Ontology annotations of one organism
Evidence codes: ISS sequence or structural similarity

host cell membrane (cellular component, GO:0033644)
- VIII (Capsid protein G8P): located in, ISS
- III (Attachment protein G3P): located in, ISS
- VI (Head virion protein G6P): located in, ISS

host cell plasma membrane (cellular component, GO:0020002)
- I (Gene 1 protein): located in, ISS
- IV (Virion export protein): located in, ISS

Organism: Salmonella phage IKe
